# FecI iModulon

Organism: Escherichia coli K-12 MG1655
Source: iModulonDB, dataset precise278
Method: independent component analysis of an RNA expression compendium
Expression variance explained: 0.00%

Member genes:
- entB (b0595): enterobactin synthase component B [Secondary metabolites biosynthesis, transport, and catabolism]
- efeO (b1018): ferrous iron transport system protein EfeO [Inorganic ion transport and metabolism]
- efeB (b1019): heme-containing peroxidase/deferrochelatase [Inorganic ion transport and metabolism]
- ubiC (b4039): chorismate lyase [Coenzyme transport and metabolism]
- fecE (b4287): ferric citrate ABC transporter ATP binding subunit [Inorganic ion transport and metabolism]
- fecD (b4288): ferric citrate ABC transporter membrane subunit FecD [Inorganic ion transport and metabolism]
- fecC (b4289): ferric citrate ABC transporter membrane subunit FecC [Inorganic ion transport and metabolism]
- fecB (b4290): ferric citrate ABC transporter periplasmic binding protein [Inorganic ion transport and metabolism]
- fecA (b4291): ferric citrate outer membrane transporter [Inorganic ion transport and metabolism]
- efeU_2 (b4490_2)

Regulator: FecI
Function: Ferric citrate transport
Category: Metal Homeostasis
Overlap with the known regulon: precision 50%, recall 100%
